# dITP catabolic process

Organism: Xenopus laevis
Source: Gene Ontology annotations
Aspect: biological process
Evidence codes: ISS sequence or structural similarity

The chemical reactions and pathways resulting in the breakdown of dITP, a deoxyinosine phosphate compound having a triphosphate group at the 5'-position.

Genes annotated directly (1):
- nudt16.L (nudix hydrolase 16 L homeolog): acts upstream of or within, ISS

Identifier: GO:0035863
Synonyms: 2'-Deoxyinosine 5'-triphosphate catabolic process; 2'-Deoxyinosine-5'-triphosphate catabolic process; deoxyinosine 5'-triphosphate catabolic process; deoxyinosine triphosphate (2'-deoxyinosine 5'-triphosphate) catabolic process; dITP breakdown; dITP catabolism
Parent terms: is a purine deoxyribonucleotide catabolic process; is a deoxyribonucleoside triphosphate catabolic process; is a purine deoxyribonucleoside triphosphate catabolic process
